Compound: PD174691
Species: Homo sapiens
Database: Probes & Drugs

Targets (6):
- AKR1B1 (aldo-keto reductase family 1 member B): biochemical pActivity 5.05
- DYRK1A (dual specificity tyrosine phosphorylation regulated kinase 1A): biochemical pActivity 6.38
- GSK3B (glycogen synthase kinase 3 beta): biochemical pActivity 5.05
- HPGD (15-hydroxyprostaglandin dehydrogenase): biochemical pActivity 5.0
- PPO2: biochemical pActivity 4.87
- RAB9A (RAB9A, member RAS oncogene family): biochemical pActivity 5.25
